ribonucleoside monophosphate biosynthetic process
Caenorhabditis elegans, Gene Ontology annotations

The chemical reactions and pathways resulting in the formation of a ribonucleoside monophosphate, a compound consisting of a nucleobase linked to a ribose sugar esterified with phosphate on the sugar.

Identifier: GO:0009156
Synonyms: ribonucleoside monophosphate anabolism; ribonucleoside monophosphate biosynthesis; ribonucleoside monophosphate formation; ribonucleoside monophosphate synthesis
Parent terms: is a nucleoside monophosphate biosynthetic process
Child terms with annotated genes: purine ribonucleoside monophosphate biosynthetic process (14); pyrimidine ribonucleoside monophosphate biosynthetic process (7); FMN biosynthetic process (1)
Aspect: biological process
Evidence codes: IEA electronic annotation

Genes annotated directly (1):
- prps-1 (ribose-phosphate diphosphokinase): involved in, IEA

Further genes annotated to more specific terms (22):
- rfk-1 (riboflavin kinase)
- aprt-1 (Adenine phosphoribosyltransferase)
- pyr-1 (Glutamine-dependent carbamoyl-phosphate synthase)
- ampd-1 (AMP deaminase)
- gmps-1 (putative GMP synthase)
- T22D1.3 (CBS domain-containing protein;Inosine-5'-monophosphate dehydrogenase)
- umps-1 (Orotidine 5'-phosphate decarboxylase)
- B0001.4 (putative uridine-cytidine kinase;uridine/cytidine kinase)
- F38B6.4 (Phosphoribosylglycinamide formyltransferase)
- F19B6.1 (Phosphoribosyltransferase domain-containing protein;Uridine kinase)
- upp-1 (Uridine and thymidine phosphorylase)
- hprt-1 (Hypoxanthine phosphoribosyltransferase)
- adk-1 (Adenosine kinase)
- pfas-1 (putative phosphoribosylformylglycinamidine synthase)
- ppat-1 (Amidophosphoribosyltransferase)
- ndx-4 (Bis(5'-nucleosyl)-tetraphosphatase)
- atic-1 (Bifunctional purine biosynthesis protein ATIC;Phosphoribosylaminoimidazolecarboxamide formyltransferase)
- paic-1 (Phosphoribosylaminoimidazole-succinocarboxamide synthase)
- dhod-1 (Dihydroorotate dehydrogenase (quinone), mitochondrial)
- adsl-1 (Adenylosuccinate lyase)
- R12E2.11 (Orotate phosphoribosyltransferase)
- adss-1 (Adenylosuccinate synthetase)
